# GOBP_L_SERINE_CATABOLIC_PROCESS

Organism: Homo sapiens
Source: MSigDB 2026.2.Hs, GO biological process

L-serine catabolic process

Members (7):
SHMT1, AGXT, CBS, SDSL, SDS, ENSG00000274276, SHMT2

Exact source: GO:0006565
